microRNA set: negative regulation of protein export from nucleus (GO:0046826)
Species: Mus musculus
Database: miEAA, GO Annotations indirect mature

microRNAs (8):
mmu-miR-290a-5p, mmu-miR-292a-5p, mmu-miR-3084-3p, mmu-miR-3087-3p, mmu-miR-3110-5p, mmu-miR-3470a, mmu-miR-384-3p, mmu-miR-5125
